nuclear outer membrane
Rattus norvegicus, Gene Ontology annotations

The outer, i.e. cytoplasm-facing, lipid bilayer of the nuclear envelope; continuous with the endoplasmic reticulum of the cell and sometimes studded with ribosomes.

Identifier: GO:0005640
Synonyms: nucleus outer envelope; perinuclear membrane
Parent terms: is a nuclear membrane; is a organelle outer membrane; part of nuclear outer membrane-endoplasmic reticulum membrane network
Aspect: cellular component
Evidence codes: EXP inferred from experiment; IBA biological aspect of ancestor; IDA direct assay; IEA electronic annotation; ISO sequence orthology; ISS sequence or structural similarity

Genes annotated directly (7):
- Clmn (calmin): is active in, IBA
- Itpr3 (inositol 1,4,5-trisphosphate receptor, type 3): located in, IDA PMID:8388391
- Nutf2 (nuclear transport factor 2): located in, IDA PMID:10543952; EXP PMID:11846560; EXP PMID:15522285; EXP PMID:9822603; 1 more
- Retsat (retinol saturase): located in, ISO; ISS PMID:15358783
- Snca (synuclein alpha): located in, IDA PMID:11810180
- Syne4 (spectrin repeat containing nuclear envelope family member 4): is active in, IBA | located in, ISS; IEA; ISO
- Tmem109 (transmembrane protein 109): located in, ISS; IEA

Genes annotated directly: located in, IEA; ISO (7):
Bok, Emd, Ghrhr, Itprip, Psen1, Syne3, Tmem53

Genes annotated directly: located in, IEA (8):
- Dmpk (DM1 protein kinase)
- ENSRNOG00000064148
- Lrpprc (leucine-rich pentatricopeptide repeat containing)
- Nav3 (neuron navigator 3)
- Nutf2l1 (nuclear transport factor 2 like 1)
- Slc22a3 (solute carrier family 22 member 3)
- Syne1 (spectrin repeat containing nuclear envelope protein 1)
- Syne2 (spectrin repeat containing nuclear envelope protein 2)

Genes annotated directly: located in, ISO (7):
Dhcr7, Eno1, Kash5, Nucb2, Smpd4, Trappc2, Ugt2b34l1

Genes annotated directly: located in, ISS; IEA; ISO (4):
Ptgs2, Sigmar1, Cptp, Ltc4s
